# regulation of pyruvate decarboxylation to acetyl-CoA

Organism: Homo sapiens
Source: Gene Ontology annotations
Aspect: biological process
Evidence codes: IBA biological aspect of ancestor; IEA electronic annotation; IMP mutant phenotype; ISS sequence or structural similarity

Any process that modulates the frequency, rate or extent of the chemical reactions and pathways resulting in the formation of acetyl-CoA from pyruvate. In most organisms, this pathway links glycolysis to the TCA cycle, by a series of three reactions carried out by a multisubunit complex called the 'pyruvate dehydrogenase complex', even though pyruvate dehydrogenase activity describes only one of those reactions.

Genes annotated directly (6):
- BCKDK (branched chain keto acid dehydrogenase kinase): involved in, IBA
- PDK4 (pyruvate dehydrogenase kinase 4): involved in, IMP PMID:21852536; IBA; IEA
- PDK1 (pyruvate dehydrogenase kinase 1): involved in, IBA; IEA
- PDK3 (pyruvate dehydrogenase kinase 3): involved in, IMP PMID:22865452; IBA
- TPK1 (thiamin pyrophosphokinase 1): involved in, IMP PMID:38547260
- PDK2 (pyruvate dehydrogenase kinase 2): involved in, ISS; IBA; IEA

Further genes annotated to more specific terms (4):
- PDP1 (pyruvate dehydrogenase phosphatase catalytic subunit 1)
- PDPR (pyruvate dehydrogenase phosphatase regulatory subunit)
- PGK1 (phosphoglycerate kinase 1)
- SIRT4 (sirtuin 4)

Identifier: GO:0010510
Synonyms: regulation of acetyl-CoA biosynthetic process from pyruvate
Parent terms: is a regulation of acyl-CoA biosynthetic process
Regulates: regulates pyruvate decarboxylation to acetyl-CoA
Child terms with annotated genes: positive regulation of pyruvate decarboxylation to acetyl-CoA (2); negative regulation of pyruvate decarboxylation to acetyl-CoA (2)
